Relations of Homo sapiens ZNF574 in curated interaction databases, through Pathway Commons

ZNF574 interacts with ABT1 (BioGRID) [PMID 33961781]; ANKRD28 (IntAct/BioGRID) [PMID 28514442, 33961781]; APOBEC3C (BioGRID) [PMID 33961781]; APOBEC3D (BioGRID) [PMID 33961781]; APOBEC3F (BioGRID) [PMID 33961781]; APP (BioGRID) [PMID 21244100, 21832049]; BMS1 (BioGRID) [PMID 33961781]; BRD1 (BioGRID) [PMID 31753913]; BRPF3 (BioGRID) [PMID 31753913]; C8orf33 (BioGRID) [PMID 33961781]; CACNG5 (IntAct/BioGRID) [PMID 28514442]; CDKN2AIP (BioGRID) [PMID 33961781]; CDKN2AIPNL (BioGRID) [PMID 33961781]; CENPB (IntAct/BioGRID) [PMID 28514442]; CEP70 (IntAct/BioGRID) [PMID 32296183]; CUL3 (BioGRID) [PMID 35563538]; DAP3 (BioGRID) [PMID 33961781]; DCDC2B (IntAct/BioGRID) [PMID 32296183]; DDRGK1 (BioGRID) [PMID 32807901]; DDX50 (BioGRID) [PMID 33961781]; DHX30 (BioGRID) [PMID 33961781]; DHX36 (BioGRID) [PMID 33961781]; DHX57 (BioGRID) [PMID 33961781]; E4F1 (IntAct/BioGRID) [PMID 28514442, 33961781]; ERAL1 (BioGRID) [PMID 33961781].
ZNF574 interacts with ESR1 (IntAct/BioGRID) [PMID 31527615]; ESR2 (BioGRID) [PMID 29509190]; FAM120A (BioGRID) [PMID 33961781]; FASTKD2 (BioGRID) [PMID 33961781]; FBXO7 (BioGRID) [PMID 27503909]; FGF13 (BioGRID) [PMID 33961781]; FGF3 (IntAct/BioGRID) [PMID 28514442]; FTSJ3 (BioGRID) [PMID 33961781]; GLI4 (BioGRID) [PMID 33961781]; GOLGA6L9 (IntAct/BioGRID) [PMID 32296183]; GPR156 (IntAct/BioGRID) [PMID 28514442, 33961781]; GTPBP4 (BioGRID) [PMID 33961781]; H1-1 (IntAct/BioGRID) [PMID 26186194, 28514442, 33961781]; H1-4 (BioGRID) [PMID 33961781]; H2AB2 (BioGRID) [PMID 33961781]; H2AB3 (BioGRID) [PMID 33961781]; H2AX (IntAct/BioGRID) [PMID 28514442]; IFFO1 (IntAct/BioGRID) [PMID 28514442, 33961781]; IFI16 (BioGRID) [PMID 25693804]; IGHM (BioGRID) [PMID 33961781]; IMP4 (BioGRID) [PMID 33961781]; KBTBD6 (IntAct/BioGRID) [PMID 28514442, 33961781]; KBTBD7 (IntAct/BioGRID) [PMID 28514442, 33961781]; KNOP1 (BioGRID) [PMID 33961781]; KRI1 (BioGRID) [PMID 33961781].
ZNF574 interacts with KRR1 (BioGRID) [PMID 33961781]; LARP7 (BioGRID) [PMID 33961781]; LHX3 (IntAct/BioGRID) [PMID 32296183]; LHX4 (IntAct/BioGRID) [PMID 26186194, 28514442]; LIN28A (BioGRID) [PMID 33961781]; LIN28B (BioGRID) [PMID 33961781]; LLPH (BioGRID) [PMID 33961781]; LRP1B (BioGRID) [PMID 33961781]; LRRC73 (IntAct/BioGRID) [PMID 32296183, 33961781]; LTBP2 (BioGRID) [PMID 33961781]; LTBP4 (IntAct/BioGRID) [PMID 28514442, 33961781]; MAGEB2 (BioGRID) [PMID 33961781]; MCAT (BioGRID) [PMID 33961781]; MEOX2 (BioGRID) [PMID 32296183]; METTL17 (BioGRID) [PMID 33961781]; MEX3C (BioGRID) [PMID 26471122]; MOV10 (BioGRID) [PMID 33961781]; MRPL13 (BioGRID) [PMID 33961781]; MRPL17 (BioGRID) [PMID 33961781]; MRPL18 (BioGRID) [PMID 33961781]; MRPL23 (BioGRID) [PMID 33961781]; MRPL24 (BioGRID) [PMID 33961781]; MRPL28 (BioGRID) [PMID 33961781]; MRPL32 (BioGRID) [PMID 33961781]; MRPL35 (BioGRID) [PMID 33961781].
ZNF574 interacts with MRPL42 (BioGRID) [PMID 33961781]; MRPL48 (BioGRID) [PMID 33961781]; MRPL52 (BioGRID) [PMID 33961781]; MRPL57 (BioGRID) [PMID 33961781]; MRPS10 (BioGRID) [PMID 33961781]; MRPS15 (BioGRID) [PMID 33961781]; MRPS16 (BioGRID) [PMID 33961781]; MRPS17 (BioGRID) [PMID 33961781]; MRPS18C (BioGRID) [PMID 33961781]; MRPS2 (BioGRID) [PMID 33961781]; MRPS23 (BioGRID) [PMID 33961781]; MRPS24 (BioGRID) [PMID 33961781]; MRPS25 (BioGRID) [PMID 33961781]; MRPS26 (BioGRID) [PMID 33961781]; MRPS27 (BioGRID) [PMID 33961781]; MRPS31 (BioGRID) [PMID 33961781]; MRPS33 (BioGRID) [PMID 33961781]; MRPS34 (IntAct/BioGRID) [PMID 28514442, 33961781]; MRPS35 (BioGRID) [PMID 33961781]; MRPS5 (BioGRID) [PMID 33961781]; MRPS7 (BioGRID) [PMID 33961781]; MRPS9 (IntAct/BioGRID) [PMID 28514442, 33961781]; MTERF3 (BioGRID) [PMID 33961781]; NEIL1 (BioGRID) [PMID 33961781]; NGDN (BioGRID) [PMID 33961781].
ZNF574 interacts with NGRN (BioGRID) [PMID 33961781]; NIFK (IntAct/BioGRID) [PMID 26186194, 28514442, 33961781]; NOA1 (BioGRID) [PMID 33961781]; NOC4L (BioGRID) [PMID 33961781]; NOTCH2 (BioGRID) [PMID 33961781]; NPM3 (BioGRID) [PMID 33961781]; NSA2 (BioGRID) [PMID 33961781]; NTRK1 (BioGRID) [PMID 25921289]; OASL (BioGRID) [PMID 33961781]; PASK (BioGRID) [PMID 24778252]; PLEKHA4 (BioGRID) [PMID 31091453]; POLRMT (BioGRID) [PMID 33961781]; POU6F2 (IntAct/BioGRID) [PMID 32296183]; PPAN (IntAct/BioGRID) [PMID 28514442, 33961781]; PPP6R2 (IntAct/BioGRID) [PMID 28514442, 33961781]; PRKN (BioGRID) [PMID 35509820]; PRKRA (BioGRID) [PMID 33961781]; PRR3 (BioGRID) [PMID 33961781]; PTCD3 (BioGRID) [PMID 33961781]; PURG (BioGRID) [PMID 33961781]; RAF1 (BioGRID) [PMID 36244648]; RBM19 (BioGRID) [PMID 33961781]; RBM4B (BioGRID) [PMID 33961781]; REXO4 (BioGRID) [PMID 33961781]; RNF4 (BioGRID) [PMID 29180619].
ZNF574 interacts with RPL10 (BioGRID) [PMID 33961781]; RPL10A (BioGRID) [PMID 33961781]; RPL11 (BioGRID) [PMID 33961781]; RPL13 (BioGRID) [PMID 33961781]; RPL13A (BioGRID) [PMID 33961781]; RPL14 (BioGRID) [PMID 33961781]; RPL17 (BioGRID) [PMID 33961781]; RPL19 (BioGRID) [PMID 33961781]; RPL26 (BioGRID) [PMID 33961781]; RPL26L1 (BioGRID) [PMID 33961781]; RPL3 (BioGRID) [PMID 33961781]; RPL30 (IntAct/BioGRID) [PMID 28514442]; RPL31 (BioGRID) [PMID 33961781]; RPL35 (BioGRID) [PMID 33961781]; RPL36AL (BioGRID) [PMID 33961781]; RPL4 (BioGRID) [PMID 33961781]; RPL7A (BioGRID) [PMID 33961781]; RPL7L1 (BioGRID) [PMID 33961781]; RPLP0 (BioGRID) [PMID 33961781]; RPS10 (BioGRID) [PMID 33961781]; RPS14 (IntAct/BioGRID) [PMID 28514442]; RPS15 (BioGRID) [PMID 33961781]; RPS16 (BioGRID) [PMID 33961781]; RPS19 (BioGRID) [PMID 33961781]; RPS2 (IntAct/BioGRID) [PMID 26186194, 28514442, 33961781].
ZNF574 interacts with RPS3 (BioGRID) [PMID 33961781]; RPS6 (BioGRID) [PMID 33961781]; RPS8 (BioGRID) [PMID 33961781]; RPSA (IntAct/BioGRID) [PMID 26186194, 28514442, 33961781]; RPSA2 (BioGRID) [PMID 33961781]; RRS1 (BioGRID) [PMID 33961781]; RSL1D1 (BioGRID) [PMID 33961781]; RSL24D1 (BioGRID) [PMID 33961781]; SART3 (IntAct/BioGRID) [PMID 28514442, 33961781]; SHCBP1 (IntAct/BioGRID) [PMID 28514442, 33961781]; SPATS2L (BioGRID) [PMID 33961781]; SRSF1 (BioGRID) [PMID 33961781]; SRSF3 (BioGRID) [PMID 33961781]; SRSF4 (BioGRID) [PMID 33961781]; SRSF5 (BioGRID) [PMID 33961781]; SRSF6 (BioGRID) [PMID 33961781]; SRSF7 (BioGRID) [PMID 33961781]; STAU1 (BioGRID) [PMID 33961781]; SURF6 (BioGRID) [PMID 33961781]; TENT4B (BioGRID) [PMID 33961781]; THAP12 (IntAct/BioGRID) [PMID 28514442, 33961781]; TRAF2 (IntAct/BioGRID) [PMID 32296183]; TRIM41 (IntAct/BioGRID) [PMID 28514442, 33961781]; UBE2O (IntAct/BioGRID) [PMID 28514442, 33961781, 34921745]; UHRF2 (BioGRID) [PMID 27114453].
ZNF574 interacts with UTP3 (BioGRID) [PMID 33961781]; VIRMA (BioGRID) [PMID 29507755]; WDR6 (BioGRID) [PMID 33961781]; XAGE1A (IntAct/BioGRID) [PMID 28514442]; XAGE1B (IntAct/BioGRID) [PMID 28514442]; XRN1 (BioGRID) [PMID 33961781]; YBX1 (BioGRID) [PMID 33961781]; YBX2 (BioGRID) [PMID 33961781]; YTHDC2 (BioGRID) [PMID 33961781]; ZBTB11 (BioGRID) [PMID 33961781]; ZBTB47 (BioGRID) [PMID 33961781]; ZC3H3 (BioGRID) [PMID 33961781]; ZC3H8 (BioGRID) [PMID 33961781]; ZC3HAV1 (IntAct/BioGRID) [PMID 28514442, 33961781]; ZCRB1 (BioGRID) [PMID 33961781]; ZNF346 (BioGRID) [PMID 33961781]; ZNF467 (BioGRID) [PMID 33961781]; ZNF526 (IntAct/BioGRID) [PMID 26496610]; ZNF668 (BioGRID) [PMID 33961781]; ZNF689 (BioGRID) [PMID 33961781]; ZNF768 (BioGRID) [PMID 33961781]; ZNF771 (BioGRID) [PMID 33961781]; ZRANB1 (BioGRID) [PMID 35944360].